Organism: Macaca mulatta
Source: Gene Ontology annotations
Aspect: molecular function
Evidence codes: IBA biological aspect of ancestor; IEA electronic annotation; ISS sequence or structural similarity

Genes annotated directly (4):
- PIAS2 (protein inhibitor of activated STAT 2): enables, IBA
- NKX3-1 (NK3 homeobox 1): enables, IEA; ISS
- TSC22D3 (TSC22 domain family member 3): enables, IEA; IBA
- PIAS4 (protein inhibitor of activated STAT 4): enables, IBA

Genes annotated directly: enables, IEA (30):
- WWP2 (WW domain containing E3 ubiquitin protein ligase 2)
- DDIT3 (DNA damage inducible transcript 3)
- HES6 (hes family bHLH transcription factor 6)
- ID2 (inhibitor of DNA binding 2)
- NCOA2 (nuclear receptor coactivator 2)
- SIN3A
- ID1 (inhibitor of DNA binding 1)
- NFKBIA (NFKB inhibitor alpha)
- ID4 (inhibitor of DNA binding 4)
- ID3 (inhibitor of DNA binding 3)
- DNAJB1 (DnaJ heat shock protein family (Hsp40) member B1)
- ZNF451 (zinc finger protein 451)
- TAF3 (TATA-box binding protein associated factor 3)
- TAF1 (TATA-box binding protein associated factor 1)
- KEAP1 (kelch like ECH associated protein 1)
- LYAR (Ly1 antibody reactive)
- PKD2 (polycystin 2, transient receptor potential cation channel)
- TRIB1 (tribbles pseudokinase 1)
- TCF23 (transcription factor 23)
- A0A1D5Q2R6
- HEXIM1 (HEXIM P-TEFb complex subunit 1)
- SIRT1 (sirtuin 1)
- DACT1 (dishevelled binding antagonist of beta catenin 1)
- PKD1 (polycystin 1, transient receptor potential channel interacting)
- NR0B2 (nuclear receptor subfamily 0 group B member 2)
- SRI (sorcin)
- TFDP3 (transcription factor Dp family member 3)
- PASD1 (PAS domain containing repressor 1)
- ANXA4 (annexin A4)
- LEF1 (lymphoid enhancer binding factor 1)

Genes annotated directly: enables, IBA; IEA (5):
NFKBIL1, PIAS1, SMAD6, SMAD7, SNIP1

GO term: transcription regulator inhibitor activity
A molecular function regulator that inhibits the activity of a transcription regulator via direct binding and/or post-translational modification.
Identifier: GO:0140416
Parent terms: is a molecular function inhibitor activity
